Organism: Homo sapiens
Source: miEAA, miRPathDB GO Biological process mature

microRNAs (3):
- hsa-miR-126-3p
- hsa-miR-199a-5p
- hsa-miR-335-5p

microRNA set: G protein-coupled receptor signaling pathway
